Compound: DAPAGLIFLOZIN
Species: Homo sapiens
Database: Probes & Drugs

Targets (5):
- ADRA2A (adrenoceptor alpha 2A): biochemical pActivity 5.06
- KCNK7 (potassium two pore domain channel subfamily K member 7): activator; biochemical pActivity 4.0
- SLC5A1 (solute carrier family 5 member 1): inhibitor; biochemical pActivity 6.4; cellular pActivity 6.05
- SLC5A11 (solute carrier family 5 member 11): cellular pActivity 6.42
- SLC5A2 (solute carrier family 5 member 2): inhibitor; biochemical pActivity 9.3; cellular pActivity 8.7; drug target
